GO0030374 ligand dependent nuclear receptor transcription coactivator activity
Homo sapiens, miEAA, miRWalk GO mature

microRNAs (94):
hsa-miR-17-5p, hsa-miR-425-3p, hsa-miR-222-3p, hsa-mir-31, hsa-miR-20a-5p, hsa-miR-205-5p, hsa-miR-125b-2-3p, hsa-miR-16-5p, hsa-miR-30c-5p, hsa-miR-760, hsa-miR-31-5p, hsa-miR-32-5p, hsa-miR-877-5p, hsa-miR-454-3p, hsa-let-7b-5p, hsa-miR-296-3p, hsa-miR-125b-5p, hsa-miR-324-5p, hsa-miR-96-5p, hsa-miR-100-5p, hsa-miR-23a-3p, hsa-miR-215-5p, hsa-miR-346, hsa-miR-615-3p, hsa-miR-125a-5p,
hsa-miR-30b-5p, hsa-miR-503-5p, hsa-let-7a-5p, hsa-miR-34a-5p, hsa-miR-185-5p, hsa-let-7e-5p, hsa-miR-200c-3p, hsa-miR-326, hsa-miR-130b-3p, hsa-miR-1301-3p, hsa-miR-92b-3p, hsa-miR-361-5p, hsa-miR-99a-5p, hsa-miR-766-3p, hsa-miR-155-5p, hsa-miR-10a-5p, hsa-miR-33a-5p, hsa-miR-181b-5p, hsa-miR-186-5p, hsa-miR-331-3p, hsa-miR-26b-5p, hsa-miR-744-5p, hsa-miR-18a-5p, hsa-miR-342-3p, hsa-miR-18a-3p,
hsa-miR-23b-3p, hsa-miR-92a-3p, hsa-miR-21-5p, hsa-miR-532-3p, hsa-miR-224-5p, hsa-miR-1303, hsa-miR-151a-3p, hsa-miR-29c-5p, hsa-miR-93-5p, hsa-miR-423-5p, hsa-miR-93-3p, hsa-miR-124-3p, hsa-miR-375-3p, hsa-miR-320a-3p, hsa-miR-324-3p, hsa-miR-26a-5p, hsa-miR-500a-5p, hsa-miR-1225-5p, hsa-miR-192-5p, hsa-miR-27a-3p, hsa-miR-137-3p, hsa-miR-24-3p, hsa-miR-208a-3p, hsa-miR-335-5p, hsa-miR-193b-3p,
hsa-miR-140-3p, hsa-miR-29b-3p, hsa-miR-101-3p, hsa-miR-421, hsa-miR-196a-5p, hsa-let-7d-5p, hsa-miR-140-5p, hsa-miR-425-5p, hsa-miR-484, hsa-miR-877-3p, hsa-miR-183-5p, hsa-miR-671-5p, hsa-miR-103a-3p, hsa-miR-365a-3p, hsa-miR-590-3p, hsa-miR-19b-3p, hsa-miR-197-3p, hsa-miR-378a-5p, hsa-miR-98-5p
